NCOR2 (Homo sapiens): relations recorded in curated interaction databases

NCOR2 interacts with ADNP (IntAct) [PMID 35044719]; ADRB2 (IntAct/BioGRID) [PMID 28298427]; AFF2 (IntAct) [PMID 35044719]; AGRN (BioGRID) [PMID 29872149]; AHR (IntAct/BioGRID/HPRD) [PMID 10395741, 12139968, 15325265]; AKAP8 (IntAct) [PMID 16980585]; AKAP8L (IntAct) [PMID 16980585]; AKT1 (BioGRID) [PMID 16613989]; ALG13 (BioGRID) [PMID 29395067]; AP2M1 (BIND/BioGRID) [PMID 15604093]; APOA1 (BIND) [PMID 15494311]; AR (BioGRID/HPRD) [PMID 11923464, 12441355, 14593076, 15062576, 15598662, 17356171 and 6 more]; ARHGEF39 (BIND) [PMID 15729358]; ARNT (IntAct/BioGRID/HPRD) [PMID 10395741]; ASCC3 (HPRD) [PMID 17000644]; ASF1A (BioGRID) [PMID 34079125]; ASIC2 (BIND) [PMID 15531890]; ATF2 (BIND) [PMID 15546613]; ATM (BIND) [PMID 15494311]; ATXN1 (IntAct/BioGRID) [PMID 16121196, 21475249]; ATXN1L (IntAct/BioGRID) [PMID 16121196, 21475249]; ATXN2 (HPRD) [PMID 17000644]; ATXN2L (HPRD) [PMID 17000644]; AURKA (BioGRID) [PMID 23443559]; AURKB (BIND/IntAct) [PMID 15531890, 16980585].
NCOR2 interacts with B4GALT2 (BioGRID) [PMID 33961781]; BACH2 (BioGRID) [PMID 17383980, 33961781]; BAG1 (IntAct) [PMID 19595997]; BAG5 (BioGRID) [PMID 32850835]; BCL6 (BIND/IntAct/DIP/BioGRID/HPRD) [PMID 9380707, 9765306, 9824158, 10611298, 10898795, 11865059 and 6 more]; BCOR (BioGRID) [PMID 23911289, 33722704]; BIRC2 (BIND) [PMID 15494311]; BIRC3 (BIND) [PMID 15494311]; BIRC5 (BIND) [PMID 15531890]; BRD1 (BioGRID) [PMID 31753913]; BRD4 (BioGRID) [PMID 32416067, 35987950]; BRWD3 (BioGRID) [PMID 31753913]; BTRC (BioGRID) [PMID 23861398]; C1D (BioGRID/HPRD) [PMID 9405624]; CACFD1 (BIND) [PMID 15729358]; CACNB3 (BIND) [PMID 15531890]; CAMK2B (BioGRID) [PMID 22888005]; CBFA2T2 (HPRD) [PMID 12242670]; CBX6 (IntAct/BioGRID) [PMID 21282530]; CCL2 (BIND) [PMID 15531890]; CCL27 (BIND) [PMID 15729358]; CCNA2 (BIND) [PMID 15494311]; CCND1 (BIND/BioGRID) [PMID 15494311, 35831314]; CCND2 (BIND) [PMID 15531890]; CCT2 (IntAct) [PMID 16980585].
NCOR2 interacts with CD82 (BIND) [PMID 15494311]; CDC14B (BIND) [PMID 15729358]; CDC25A (IntAct) [PMID 37219487]; CDC27 (BIND) [PMID 15531890]; CDC6 (BIND) [PMID 15531890]; CDCA3 (BIND) [PMID 15531890]; CDK2 (BioGRID) [PMID 18838553]; CDK4 (BIND) [PMID 15531890]; CDKN1A (BioGRID) [PMID 21088000]; CDKN1B (BIND) [PMID 15531890]; CDKN2A (BIND) [PMID 15729358]; CEBPB (BioGRID) [PMID 15870285]; CEL (BIND) [PMID 15729358]; CENPE (BIND) [PMID 15494311]; CEP63 (IntAct/BioGRID) [PMID 17043677, 31413325]; CHAF1B (BioGRID) [PMID 32508530]; CHUK (BIND/BioGRID) [PMID 15494311, 16382138]; CIR1 (BioGRID/HPRD) [PMID 11509665]; CKS2 (BIND) [PMID 15729358]; CLK3 (HPRD) [PMID 17000644]; CNOT2 (BioGRID) [PMID 16712523]; COP1 (BioGRID) [PMID 37689310]; COPZ2 (BIND) [PMID 15531890]; CRAT (BIND) [PMID 15729358]; CREBBP (BIND/BioGRID) [PMID 15616580, 17073437].
NCOR2 interacts with CSK (BioGRID) [PMID 36736316]; CSTF3 (BIND) [PMID 15494311]; CTBP1 (IntAct/BioGRID) [PMID 18212045, 35016035, 35831314]; CTSD (BIND) [PMID 15494311]; CXCL10 (BIND) [PMID 15494311]; CXCL8 (BIND) [PMID 15494311]; DAPK1 (BIND) [PMID 15729358]; DCAF12 (BioGRID) [PMID 37689310]; DCAF4 (BioGRID) [PMID 37689310]; DCN (BIND) [PMID 15531890]; DDB2 (BIND/HPRD) [PMID 15494311, 17000644]; DDX11 (BIND) [PMID 15531890]; DDX20 (HPRD) [PMID 12007404]; DGKG (BioGRID) [PMID 33961781]; DHX8 (BIND) [PMID 15531890]; DLG2 (BIND) [PMID 15494311]; DOLK (BIND) [PMID 15729358]; DOLPP1 (BIND) [PMID 15729358]; DTX2 (BioGRID) [PMID 35198878]; DYRK1A (BioGRID) [PMID 30979931]; E2F1 (BIND/IntAct/BioGRID) [PMID 11799066, 11799067, 20195357]; E2F4 (BIND/BioGRID) [PMID 11799066, 11799067, 15525513, 15782160, 22508987]; EGLN3 (IntAct/BioGRID) [PMID 26972000]; EHD1 (BIND) [PMID 15494311]; ELK3 (IntAct/BioGRID) [PMID 35140242].
NCOR2 interacts with ELP3 (BIND) [PMID 15616580]; EN1 (IntAct/BioGRID) [PMID 35140242]; ENO2 (BIND) [PMID 15531890]; EP300 (BioGRID) [PMID 17073437]; ERBB2 (BIND) [PMID 15531890]; ERC1 (BIND) [PMID 15531890]; ERG (IntAct/BioGRID) [PMID 35140242]; ESR1 (BIND/BioGRID/HPRD) [PMID 9171229, 9702189, 12738788, 14715875, 20392877, 23403292]; ESR2 (IntAct/BioGRID/HPRD) [PMID 12904255, 14715875, 29509190]; ETV4 (IntAct/BioGRID) [PMID 35140242]; EYA2 (IntAct/BioGRID) [PMID 27880917]; FAM98A (HPRD) [PMID 17000644]; FBXO22 (IntAct/BioGRID) [PMID 26496610]; FBXO38 (BioGRID) [PMID 30804394]; FBXO8 (BIND) [PMID 15494311]; FEV (IntAct/BioGRID) [PMID 35140242]; FGF2 (BIND) [PMID 15494311]; FGF4 (BIND) [PMID 15494311]; FHIP1B (IntAct) [PMID 34882091]; FHL2 (BioGRID) [PMID 33961781]; FLI1 (BIND) [PMID 15494311]; FLRT1 (BIND) [PMID 15494311]; FOS (IntAct/BioGRID/HPRD) [PMID 10777532, 20195357]; FOSL1 (BIND) [PMID 15494311]; FOXI1 (IntAct/BioGRID) [PMID 35140242].
NCOR2 interacts with FOXK2 (IntAct/BioGRID) [PMID 25609649, 27773593]; FOXL1 (IntAct/BioGRID) [PMID 35140242]; FOXO3 (BIND) [PMID 15084260]; FOXP1 (BioGRID) [PMID 18347093]; FOXQ1 (IntAct/BioGRID) [PMID 35140242]; GADD45G (BIND) [PMID 15729358]; GAL (BIND) [PMID 15494311]; GAPDH (BIND) [PMID 15531890]; GATA1 (IntAct/BioGRID) [PMID 35140242]; GATA2 (IntAct/BioGRID) [PMID 35140242]; GATA3 (IntAct/BioGRID) [PMID 35140242]; GATA4 (BioGRID) [PMID 35182466]; GBGT1 (BIND) [PMID 15729358]; GCM1 (IntAct/BioGRID) [PMID 35140242]; GEM (IntAct/DIP) [PMID 16924111]; GGNBP2 (BIND) [PMID 15531890]; GJB1 (BIND) [PMID 15531890]; GLRA1 (BioGRID) [PMID 15016838]; GOLGA2 (IntAct/BioGRID) [PMID 29568061, 34079125]; GPS2 (IntAct/DIP/BioGRID/HPRD) [PMID 11931768, 21240272, 24943844, 26186194, 28514442, 33961781]; GSG1 (BIND) [PMID 15531890]; GSTP1 (BIND) [PMID 15494311]; GTF2H1 (BIND) [PMID 15494311]; GUSBP5 (BioGRID) [PMID 33961781]; H1-3 (BioGRID) [PMID 35831314].
NCOR2 interacts with H3-3A (BIND) [PMID 15616580]; H3-3B (BIND) [PMID 15616580]; H3-4 (BIND) [PMID 16025112]; H4C1 (BIND/BioGRID) [PMID 12840002, 15616580, 15832170, 30804502]; H4C11 (BIND/BioGRID) [PMID 12840002, 15616580, 15832170, 30804502]; H4C12 (BIND/BioGRID) [PMID 12840002, 15616580, 15832170, 30804502]; H4C13 (BIND/BioGRID) [PMID 12840002, 15616580, 15832170, 30804502]; H4C14 (BIND/BioGRID) [PMID 12840002, 15616580, 15832170, 30804502]; H4C15 (BIND/BioGRID) [PMID 12840002, 15616580, 15832170, 30804502]; H4C16 (BIND/BioGRID) [PMID 12840002, 15616580, 15832170, 30804502]; H4C2 (BIND/BioGRID) [PMID 12840002, 15616580, 15832170, 30804502]; H4C3 (BIND/BioGRID) [PMID 12840002, 15616580, 15832170, 30804502]; H4C4 (BIND/BioGRID) [PMID 12840002, 15616580, 15832170, 30804502]; H4C5 (BIND/BioGRID) [PMID 12840002, 15616580, 15832170, 30804502]; H4C6 (BIND/BioGRID) [PMID 12840002, 15616580, 15832170, 30804502]; H4C8 (BIND/BioGRID) [PMID 12840002, 15616580, 15832170, 30804502]; H4C9 (BIND/BioGRID) [PMID 12840002, 15616580, 15832170, 30804502]; HBB (BIND) [PMID 15494311]; HBE1 (BIND) [PMID 15494311]; HDAC1 (IntAct/BioGRID/HPRD) [PMID 9694793, 9753732, 10944117, 11013263, 11739383, 16481466 and 1 more]; HDAC10 (IntAct/BioGRID/HPRD) [PMID 11739383, 30057199]; HDAC2 (IntAct/BioGRID/HPRD) [PMID 11013263, 16481466, 30737378, 35831314]; HDAC3 (IntAct/DIP/BioGRID/HPRD) [PMID 10809664, 10860984, 10944117, 11013263, 11804585, 11931768 and 17 more]; HDAC4 (BioGRID/HPRD) [PMID 10640275, 11804585, 12205093, 27684187, 31040226]; HDAC5 (BioGRID/HPRD) [PMID 10640275, 10869435, 21081666].
NCOR2 interacts with HDAC7 (BIND/IntAct/BioGRID/HPRD) [PMID 10640276, 11466315, 15531890, 16956611, 23752268]; HDGF (BioGRID) [PMID 35831314]; HJURP (IntAct) [PMID 35044719]; HMGA1 (BioGRID) [PMID 22207709]; HNF1B (IntAct/BioGRID) [PMID 35140242]; HNF4A (IntAct/BioGRID) [PMID 12205093, 35140242]; HNRNPC (IntAct) [PMID 35044719]; HNRNPL (BioGRID) [PMID 28611215]; HOXC10 (BIND) [PMID 15531890]; HOXC8 (BIND) [PMID 15531890]; HSDL2 (BIND) [PMID 15729358]; HSPA1A (BioGRID) [PMID 32687490]; HSPA1B (BioGRID) [PMID 32687490]; HSPA5 (IntAct/BioGRID) [PMID 26496610]; HSPA7 (BioGRID) [PMID 32687490]; HULC (BioGRID) [PMID 32572027]; IER5L (BIND) [PMID 15729358]; IFNW1 (BIND) [PMID 15729358]; IGF2 (BIND) [PMID 15494311]; IGF2-AS (BIND) [PMID 15494311]; IGFBP6 (BIND) [PMID 15531890]; IKZF1 (BioGRID) [PMID 11959865]; IL12B (IntAct) [PMID 21310195]; INPP5K (BioGRID) [PMID 11509665]; INSYN1 (BioGRID) [PMID 33961781].
NCOR2 interacts with IPO8 (BIND) [PMID 15531890]; IRF2BP2 (BioGRID) [PMID 26593974]; IRF4 (IntAct/BioGRID) [PMID 35140242]; IRF5 (BioGRID) [PMID 20935208]; ITGAV (BioGRID) [PMID 23640055]; JUN (BIND/BioGRID) [PMID 10777532, 15546613]; KCNJ12 (BIND) [PMID 15531890]; KDR (IntAct) [PMID 35044719]; KLF15 (IntAct/BioGRID) [PMID 35140242]; KLF3 (IntAct/BioGRID) [PMID 35140242]; KLF5 (IntAct/BioGRID) [PMID 18500350, 35140242]; KLF8 (IntAct/BioGRID) [PMID 35140242]; KMT2A (BIND) [PMID 15960974]; KPNA4 (IntAct/BioGRID) [PMID 35044719, 37219487]; KRT6B (BIND) [PMID 15531890]; KRT8 (BIND) [PMID 15531890]; LASP1 (BioGRID) [PMID 25982273]; LBX1 (HPRD) [PMID 17000644]; LHX1 (IntAct/BioGRID) [PMID 35140242]; LHX2 (IntAct/BioGRID) [PMID 35140242]; LHX3 (IntAct/BioGRID) [PMID 35140242]; LHX4 (IntAct/BioGRID) [PMID 35140242]; LINC02913 (BIND) [PMID 15729358]; LMNA (BioGRID) [PMID 30419336]; LMO1 (BIND) [PMID 15494311].
NCOR2 interacts with LRBA (BIND) [PMID 15494311]; LRPAP1 (HPRD) [PMID 17000644]; MARS1 (BIND) [PMID 15531890]; MCAT (HPRD) [PMID 17000644]; MDC1 (IntAct) [PMID 29656893]; MDM2 (BIND) [PMID 15531890]; MED13 (BIND) [PMID 15494311, 15531890]; MEIS1 (HPRD) [PMID 17000644]; MELK (BIND) [PMID 15729358]; MEN1 (BIND) [PMID 15494311]; METAP2 (BIND) [PMID 15531890]; MGAT2 (BIND) [PMID 15729358]; MIER1 (BioGRID) [PMID 35831314]; MIGA2 (BIND) [PMID 15729358]; MMP1 (BIND) [PMID 15494311]; MRPL23 (BIND) [PMID 15494311]; MRPL38 (BioGRID) [PMID 33961781]; MRTFB (IntAct) [PMID 35044719]; MTAP (BIND) [PMID 15729358]; MYBL2 (HPRD) [PMID 11997503]; MYC (BIND/IntAct/BioGRID) [PMID 12857727, 21150319, 29467282, 36424410]; MYOD1 (IntAct/BioGRID/HPRD) [PMID 10406466, 35140242]; NAA35 (BIND) [PMID 15729358]; NAB2 (BIND) [PMID 15531890]; NANOG (BioGRID) [PMID 26687479].
NCOR2 interacts with NBR2 (BIND) [PMID 15531890]; NCAM1 (BIND) [PMID 15494311]; NCOA3 (BioGRID/HPRD) [PMID 9267036, 20392877]; NCOA6 (BioGRID/HPRD) [PMID 11158331]; NCOA7 (HPRD) [PMID 10395741]; NCOR1 (BIND/IntAct/BioGRID/HPRD) [PMID 10944117, 11013263, 11931768, 15531890, 16033423, 35044719 and 1 more]; NDUFB6 (BIND) [PMID 15729358]; NEK1 (BIND) [PMID 15494311]; NEK8 (BIND) [PMID 15531890]; NFE2L2 (BioGRID) [PMID 15870285]; NFIA (IntAct/BioGRID) [PMID 35140242]; NFIB (IntAct/BioGRID) [PMID 35140242]; NFIC (IntAct/BioGRID) [PMID 35140242]; NFIL3 (BIND) [PMID 15729358]; NFIX (IntAct/BioGRID) [PMID 35140242]; NFKB1 (BioGRID/HPRD) [PMID 10777532, 15494311]; NFKBIA (BioGRID/HPRD) [PMID 12589049, 15536134]; NFKBIB (BioGRID) [PMID 15536134]; NFKBIE (BioGRID) [PMID 15536134]; NLE1 (BioGRID) [PMID 37689310]; NPAS1 (BioGRID) [PMID 33961781]; NPM1 (BioGRID) [PMID 9256429, 9380707, 9415406, 10082574, 11929748, 15604093 and 2 more]; NR1D1 (BIND/BioGRID/HPRD) [PMID 15604093, 16219912]; NR1H2 (BIND/BioGRID) [PMID 15604093, 16219912]; NR1H3 (IntAct) [PMID 26120082].
NCOR2 interacts with NR1H4 (BioGRID/HPRD) [PMID 16219912]; NR1I2 (BioGRID/HPRD) [PMID 12072427, 16144941, 16219912]; NR2F1 (HPRD) [PMID 16219912]; NR2F2 (HPRD) [PMID 16219912]; NR3C1 (BioGRID) [PMID 12011091, 15870285, 31182584]; NR4A1 (BioGRID/HPRD) [PMID 11559707, 16002533]; NR4A2 (BioGRID) [PMID 19144721]; NR5A2 (IntAct/DIP) [PMID 22504882]; NRDC (BioGRID) [PMID 22294699]; NTS (BIND) [PMID 15531890]; NUFIP2 (HPRD) [PMID 17000644]; NUP35 (BioGRID) [PMID 32344865]; NUP43 (BioGRID) [PMID 37689310]; NUP98 (BIND) [PMID 15494311]; OGDH (HPRD) [PMID 17000644]; PAPPA (BIND) [PMID 15729358]; PARN (BioGRID) [PMID 29395067]; PAX2 (IntAct/BioGRID) [PMID 35140242]; PAX5 (BioGRID) [PMID 18347093]; PAX6 (IntAct/BioGRID) [PMID 35140242]; PAX7 (IntAct/BioGRID) [PMID 35140242]; PAX8 (IntAct/BioGRID) [PMID 35140242]; PAX9 (IntAct/BioGRID) [PMID 35140242]; PBXIP1 (HPRD) [PMID 17000644]; PC (BIND) [PMID 15494311].
NCOR2 interacts with PDGFC (BIND) [PMID 15494311]; PFDN5 (BIND) [PMID 15531890]; PGR (IntAct/BioGRID) [PMID 10757795, 12771131, 17347654]; PHIP (BioGRID) [PMID 31753913]; PIK3R5 (BIND) [PMID 15531890]; PIN1 (IntAct/BioGRID) [PMID 18838553, 21624135]; PIP5K1B (BIND) [PMID 15729358]; PITX1 (BIND) [PMID 15960973]; PKD2 (BIND) [PMID 15494311]; PLAA (BIND) [PMID 15729358]; PLEKHB1 (BIND) [PMID 15494311]; PLEKHG4B (IntAct) [PMID 35044719]; PML (BioGRID/HPRD) [PMID 9256429, 9380707, 9415406, 10082574, 11430826, 11585900 and 6 more]; POU2F1 (BioGRID/HPRD) [PMID 11134019, 19617623, 27465491]; POU5F1 (BioGRID) [PMID 26687479]; PPARA (BIND/IntAct/BioGRID/HPRD) [PMID 11698662, 11845213, 19955185]; PPARD (BIND/BioGRID/HPRD) [PMID 11867749, 12970571, 15001550]; PPARG (BIND/IntAct/BioGRID/HPRD) [PMID 11877444, 15604093, 15681609, 16219912, 17312272, 17704298 and 7 more]; PRCP (BIND) [PMID 15494311]; PRDM1 (IntAct/BioGRID) [PMID 35140242]; PRMT5 (BioGRID) [PMID 30082494]; PSMD5 (BIND) [PMID 15729358]; PTEN (BioGRID) [PMID 30631154]; PTPA (BIND) [PMID 15729358]; PTPN13 (BIND) [PMID 15494311].
NCOR2 interacts with PTPRD (BIND) [PMID 15729358]; PYGM (BIND) [PMID 15494311]; QPRT (BioGRID) [PMID 33961781]; RAB34 (BIND) [PMID 15531890]; RANBP3 (IntAct) [PMID 37219487]; RANBP9 (BIND/BioGRID) [PMID 15604093]; RARA (BIND/IntAct/DIP/BioGRID/HPRD) [PMID 7566127, 9256429, 9380707, 9415406, 10082574, 11929748 and 6 more]; RARB (BIND/BioGRID/HPRD) [PMID 12665583, 15604093]; RARG (BIND/BioGRID/HPRD) [PMID 12665583, 15604093]; RASAL1 (BIND) [PMID 15531890]; RASGRP2 (BIND) [PMID 15494311]; RBBP7 (BioGRID) [PMID 37689310]; RBL1 (BIND) [PMID 15494311]; RBL2 (BIND) [PMID 15525513]; RBM33 (HPRD) [PMID 17000644]; RBPJ (IntAct/BioGRID/HPRD) [PMID 9694793, 10713164, 11404076, 11509665, 12374742, 21475249 and 1 more]; RCOR1 (BioGRID) [PMID 35831314]; RELA (BIND/BioGRID/HPRD) [PMID 10777532, 12589049, 15494311, 16382138]; RFC1 (BIND) [PMID 15494311]; RGMA (IntAct/BioGRID) [PMID 26496610]; RIC1 (BIND) [PMID 15729358]; RIGI (BioGRID) [PMID 32513696]; RLF (HPRD) [PMID 17000644]; RNF113A (BioGRID) [PMID 35819319]; RNF4 (BioGRID) [PMID 29180619].
NCOR2 interacts with RPL34 (BioGRID) [PMID 33961781]; RRM1 (BIND) [PMID 15494311]; RUNX1 (IntAct/BioGRID/HPRD) [PMID 16042694, 17560331]; RUNX1T1 (IntAct/BioGRID/HPRD) [PMID 9819405, 11113190, 14982881, 17560331]; RXRA (BIND/IntAct/BioGRID/HPRD) [PMID 9415406, 9605924, 9878542, 10082574, 11259580, 12665583 and 1 more]; RXRG (BIND/BioGRID/HPRD) [PMID 15604093]; SAP30 (IntAct/BioGRID/HPRD) [PMID 9702189, 11013263, 35831314]; SCAND3 (IntAct) [PMID 35044719]; SEC16A (IntAct/BioGRID) [PMID 26496610]; SF1 (BIND/BioGRID) [PMID 15494311, 16002533]; SGIP1 (BioGRID) [PMID 33961781]; SIN3A (IntAct/BioGRID/HPRD) [PMID 10640275, 10944117, 11013263, 35831314]; SIRT1 (BIND) [PMID 15175761]; SKI (IntAct) [PMID 19032343]; SKIL (BIND/BioGRID/HPRD) [PMID 10049357, 15231748]; SLC1A2 (BIND) [PMID 15494311]; SLC25A19 (BIND) [PMID 15531890]; SLC3A2 (BIND) [PMID 15494311]; SLC6A5 (BIND) [PMID 15494311]; SMARCA4 (BIND/BioGRID/HPRD) [PMID 10944117, 15616580]; SMARCA5 (BIND) [PMID 15616580]; SMG7 (BioGRID) [PMID 29395067]; SNRNP40 (BioGRID) [PMID 37689310]; SNRPF (BIND) [PMID 15531890]; SNW1 (IntAct/BioGRID/HPRD) [PMID 10644367, 10713164, 11509665, 14985122, 20467437].
NCOR2 interacts with SOAT2 (BIND) [PMID 15531890]; SOX10 (IntAct/BioGRID) [PMID 35140242]; SOX15 (IntAct/BioGRID) [PMID 35140242]; SOX17 (IntAct/BioGRID) [PMID 35140242]; SOX2 (IntAct/BioGRID) [PMID 21532573, 28794006, 35140242]; SOX5 (IntAct/BioGRID) [PMID 35140242]; SOX6 (IntAct/BioGRID) [PMID 35140242]; SOX7 (IntAct) [PMID 35016035]; SP1 (BIND/BioGRID/HPRD) [PMID 15531890, 15550242, 15878880, 35831314]; SP7 (IntAct/BioGRID) [PMID 35140242]; SPEN (BIND/IntAct/DIP/BioGRID/HPRD) [PMID 11331609, 15604093, 24268649, 35831314]; SPI1 (BIND) [PMID 15494311]; SQSTM1 (IntAct) [PMID 37219487]; SREBF1 (BIND) [PMID 15531890]; SRF (BioGRID) [PMID 10777532]; SSRP1 (BIND) [PMID 15616580]; STAT5A (BIND/HPRD) [PMID 11726519, 15735688]; STAT5B (HPRD) [PMID 11726519]; SUMO1 (BioGRID) [PMID 20555024]; SUMO2 (HPRD) [PMID 17000644]; SUMO3 (IntAct) [PMID 17000644]; SUPT5H (BioGRID) [PMID 29395067]; SYK (BIND) [PMID 15729358]; SYNE3 (BioGRID) [PMID 34079125]; SYT8 (BIND) [PMID 15494311].
NCOR2 interacts with TAOK1 (BIND) [PMID 15531890]; TBC1D1 (BIND) [PMID 15494311]; TBC1D3 (BIND) [PMID 15531890]; TBL1X (IntAct/DIP/BioGRID/HPRD) [PMID 10809664, 10944117, 11931768, 12502735, 12628926, 21240272 and 1 more]; TBL1XR1 (BioGRID) [PMID 35831314]; TBL1Y (IntAct/BioGRID) [PMID 28514442, 33961781]; TBR1 (IntAct/BioGRID) [PMID 35140242]; TBX3 (BIND) [PMID 15531890]; TBXT (IntAct/BioGRID) [PMID 35140242]; TCN1 (BIND) [PMID 15494311]; TEAD1 (IntAct/BioGRID) [PMID 35140242]; TERF2IP (BioGRID) [PMID 34079125]; TFAP4 (DIP) [PMID 16924111]; THRA (BioGRID/HPRD) [PMID 7566127, 9415406, 16219912, 17242407]; THRB (IntAct/BioGRID/HPRD) [PMID 9415406, 9605924, 9751500, 9878542, 10944117, 11518802 and 3 more]; TIPARP (BioGRID) [PMID 35439318]; TLE3 (BioGRID) [PMID 37689310]; TLX1 (IntAct/BioGRID) [PMID 35140242]; TLX2 (IntAct/BioGRID) [PMID 35140242]; TLX3 (IntAct/BioGRID) [PMID 35140242]; TMEFF1 (BIND) [PMID 15729358]; TMEM41B (BIND) [PMID 15494311]; TNC (BIND) [PMID 15729358]; TNIK (IntAct/BioGRID) [PMID 17043677, 31413325]; TNIP2 (BIND/BioGRID) [PMID 15604093].
NCOR2 interacts with TOMM40 (HPRD) [PMID 17000644]; TOP3B (BioGRID) [PMID 35748872]; TOPORS (BIND) [PMID 15729358]; TP53 (BIND/IntAct) [PMID 15735750, 15897882, 16009130, 24449765]; TP53BP1 (IntAct) [PMID 29656893]; TPX2 (IntAct) [PMID 35044719]; TRIM25 (BioGRID) [PMID 29117863]; TRIM37 (BioGRID) [PMID 32908313]; TRIM5 (BIND) [PMID 15494311]; TRIM6 (BIND) [PMID 15494311]; TSPAN32 (BIND) [PMID 15494311]; TSR1 (HPRD) [PMID 17000644]; TTF1 (BIND) [PMID 15729358]; UBE2I (BioGRID) [PMID 20555024]; UGT2B17 (IntAct) [PMID 26175416]; USP44 (BioGRID) [PMID 27880911, 32076268]; UVRAG (BIND) [PMID 15494311]; VDR (BioGRID) [PMID 9878542, 12460926]; VIRMA (BioGRID) [PMID 29507755]; WDR19 (BIND) [PMID 15494311]; WDR59 (BioGRID) [PMID 33961781]; WEE1 (BIND) [PMID 15494311]; WNK1 (BIND) [PMID 15531890]; XPA (BIND) [PMID 15729358]; YWHAE (BIND/HPRD) [PMID 15494311].
NCOR2 interacts with ZBTB16 (BIND/DIP/BioGRID/HPRD) [PMID 9256429, 9486654, 9765306, 9824158, 11865059, 14982881 and 2 more]; ZBTB5 (BioGRID) [PMID 19491398]; ZBTB6 (DIP) [PMID 9824158]; ZBTB7A (BioGRID) [PMID 19244234, 20812024, 23658227]; ZDHHC18 (BioGRID) [PMID 30658672]; ZDHHC23 (BioGRID) [PMID 30658672]; ZMIZ2 (IntAct) [PMID 35044719]; ZNF532 (IntAct) [PMID 35044719]; ZPR1 (BIND) [PMID 15494311]; ZSCAN5A (IntAct/BioGRID) [PMID 28514442, 33961781].
NCOR2 is in a complex with GPS2 (CORUM) [PMID 12628926]; H1-3 (CORUM) [PMID 26663086]; HDAC1 (CORUM) [PMID 9150137, 9694793, 11013263, 11486045, 11731482]; HDAC2 (CORUM) [PMID 9139820, 11013263, 11731482]; HDAC3 (CORUM) [PMID 10809664, 10944117, 11013263, 12628926, 26663086]; HESX1 (CORUM) [PMID 11731482]; HEY2 (CORUM) [PMID 11486045]; NCOR1 (CORUM) [PMID 11013263, 26663086]; RBPJ (CORUM) [PMID 9694793, 11509665]; SAP30 (CORUM) [PMID 11013263]; SIN3A (CORUM) [PMID 9139820, 9150137, 11013263, 11486045, 11731482]; SIN3B (CORUM) [PMID 9139820, 11731482]; SNW1 (CORUM) [PMID 11509665]; TBL1X (CORUM) [PMID 10809664, 10944117, 12628926]; TBL1XR1 (CORUM) [PMID 12628926].